Organism: Homo sapiens
Source: Harmonizome dataset CTD Gene-Chemical Interactions
Set type: chemical
Association: gene-chemical associations by manual literature curation
Measurement: association by literature curation

Genes (32):
ABCA1, ABCD3, ACADVL, ACOX1, AKT1, CAT, CFTR, CIDEC, CYP2E1, ELOVL5, FASN, FGF21, FN1, HCAR2, LEP, LIPE, LPL, PKLR, PLA2G4C, PLAU, PLG, PLIN1, PPARA, PPARGC1B, SCP2,
SLC27A2, SLC27A5, SLC2A5, SLC5A1, TNF, UCP1, UCP3

Gene list: Fatty Acids
Any aliphatic monocarboxylic acid derived from or contained in esterified form in an animal or vegetable fat, oil or wax. (Chemical Entities of Biological Interest Ontology, CHEBI_35366)
Link: http://ctdbase.org/detail.go?type=chem&acc=D005227
